# autosomal recessive disease

Organism: Homo sapiens
Source: Alliance of Genome Resources disease annotations
Further genes annotated only to more specific terms: 2505
Evidence codes: IAGP association of genotype and phenotype; IEA electronic annotation

An autosomal genetic disease that is characterized by the presence of two mutated copies of the gene, both of which must be present in order for the disease or trait to develop.

Associated genes (2):
- PPP1R13L (protein phosphatase 1 regulatory subunit 13 like): implicated via orthology, IEA based on Ppp1r13l (Mmu)
- NCAPG2 (non-SMC condensin II complex subunit G2): implicated via orthology, IEA based on ncapg2 (Dre)

Associated genes: implicated, IAGP (4):
- CYP11B2 (cytochrome P450 family 11 subfamily B member 2)
- PAICS (phosphoribosylaminoimidazole carboxylase and phosphoribosylaminoimidazolesuccinocarboxamide synthase)
- SLC26A1 (solute carrier family 26 member 1)
- ZNF699 (zinc finger protein 699)

Identifier: DOID:0050737
Parent terms: is a autosomal genetic disease
Child terms with annotated genes: bradyopsia (2); xeroderma pigmentosum (12); mulibrey nanism (1); Usher syndrome (16); mucosulfatidosis (1); Gitelman syndrome (4); Antley-Bixler syndrome with disordered steroidogenesis (1); Donohue syndrome (1); Alstrom syndrome (1); nonphotosensitive trichothiodystrophy 4 (1); adult spinal muscular atrophy (1); intermediate spinal muscular atrophy (2); Charcot-Marie-Tooth disease type 3 (4); congenital adrenal insufficiency (1); proteasome-associated autoinflammatory syndrome 1 (3); Ullrich congenital muscular dystrophy (4); Walker-Warburg syndrome (15); autosomal recessive nonsyndromic deafness (93); Seckel syndrome (15); Senior-Loken syndrome (8); cranioectodermal dysplasia (6); glycogen storage disease XV (1); congenital generalized lipodystrophy (6); muscular dystrophy-dystroglycanopathy type B1 (8); ABCD syndrome (1); triple-A syndrome (1); acheiropody (1); acrocapitofemoral dysplasia (1); oculocutaneous albinism (39); alopecia universalis (2); anauxetic dysplasia 1 (1); atransferrinemia (1); pseudo-TORCH syndrome 1 (1); Bjornstad syndrome (1); Athabaskan brainstem dysgenesis syndrome (1); Bowen-Conradi syndrome (1); 3-methylcrotonyl-CoA carboxylase deficiency (2); aceruloplasminemia (1); AGAT deficiency (1); cerebral folate receptor alpha deficiency (1); ARC syndrome (2); choreaacanthocytosis (2); rapadilino syndrome (1); hydrolethalus syndrome (2); fibular hypoplasia and complex brachydactyly (1); peroxisomal acyl-CoA oxidase deficiency (1); Ehlers-Danlos syndrome spondylodysplastic type 2 (1); Kahrizi syndrome (1); spondyloepimetaphyseal dysplasia, Pakistani type (1); temtamy preaxial brachydactyly syndrome (1); urofacial syndrome (2); Perrault syndrome (8); infantile cerebellar-retinal degeneration (1); Troyer syndrome (1); spastic ataxia 2 (1); spastic ataxia 3 (1); spastic ataxia 4 (1); spastic ataxia 5 (1); autosomal recessive hypophosphatemic rickets (1); autosomal recessive cerebellar ataxia (81)
